# heart trabecula formation

Organism: Danio rerio
Source: Gene Ontology annotations
Aspect: biological process
Evidence codes: IBA biological aspect of ancestor; IMP mutant phenotype

The process of creating a trabecula in the heart. A trabecula is a tissue element in the form of a small beam, strut or rod.

Genes annotated directly (2):
- adgrg6 (adhesion G protein-coupled receptor G6): involved in, IBA
- npnta (nephronectin a): acts upstream of or within, IMP PMID:21937601

Identifier: GO:0060347
Synonyms: cardiac trabecula formation; cardiac trabeculation; heart trabeculation
Parent terms: is a trabecula formation; part of cardiac chamber morphogenesis; part of heart trabecula morphogenesis
